Organism: Mus musculus
Source: miEAA, miRTarBase mature

microRNAs (1):
- mmu-miR-124-3p

microRNA set: Ifrd2
